ARHGAP35 (Rho GTPase activating protein 35)
Homo sapiens, ChEA3, ARCHS4 co-expression library

Content: the 300 genes whose expression follows the factor's most closely across public RNA-seq samples

Co-expressed genes (300):
CDC42BPB, PRRC2B, SPTAN1, DYNC1H1, PRRC2A, YWHAG, APP, NFE2L1, MPRIP, DAB2IP, ZC3H7B, CLSTN1, ATN1, MEGF8, BLTP2, GNB1, FAM168B, SPTBN2, HDLBP, FAM168A, AP2B1, HUWE1, ATP9A, MTCL2, TAOK2,
EIF4G1, MAP4, DYNLL2, SREBF2, MTSS2, AGAP1, PTPRS, TRIO, CEP170B, CLTC, ZNF664, GTF3C1, AP2A1, ANKRD52, DAG1, TMEM63B, RAD23B, ARF3, ADGRL1, GTF2I, CNOT12, GANAB, CIC, INTS1, GPR107,
ATXN7L3, HNRNPUL1, ABL1, SPTBN1, SBF1, FBXL19, NACC1, LARP1, NDST1, RAI1, ATP2A2, PRPF8, KIF1C, SCRN1, MAST2, ZNF512B, LSM14B, TNPO2, SCAF1, PRR12, TNRC18, TCF20, SEC16A, WNK1, PTPN11,
RAB11FIP5, GSK3B, NCOR2, GIT1, DCTN1, CHD3, PIP5K1C, SUPT6H, NCS1, ZBTB47, SKI, SCRIB, PTPRF, NFIX, CALM3, CENPB, NLGN2, PTPA, HIPK2, HNRNPUL2-BSCL2, CELSR2, KLC2, TOM1L2, SYNGAP1, MINK1,
ADD1, ACTN4, ARHGEF12, PLXNB2, DNAJC5, KIF1A, CTIF, BAG6, NOP9, ACACA, BCL9L, AKT1, LLGL1, EVI5L, PKP4, RERE, TRRAP, PCNX3, KIF1B, PLXNA1, PLCG1, PKD1, IGHD1-1, IGHD1-14, IGHD1-20,
IGHD1-26, IGHD1-7, IGHD1OR15-1A, IGHD1OR15-1B, IGHD2-21, IGHD4-11, IGHD4-17, IGHD4-23, IGHD4-4, IGHD4OR15-4A, IGHD4OR15-4B, IGHD5-12, IGHD5-18, IGHD5-24, IGHD5-5, IGHD5OR15-5A, IGHD5OR15-5B, IGHD6-13, IGHD6-19, IGHD6-25, IGHD6-6, IGHD7-27, IGHVIII-22-2, TRBD1, TRDD1,
TRDD2, TRDD3, NMTRS-TGA3-1, ELOCP4, TRIM60P10Y, CLIP2, SRRM2, KDM5C, IGHD3OR15-3A, IGHD3OR15-3B, TSPY21P, ELOCP13, EEF2, TMEM132A, YWHAEP2, INPPL1, ARHGEF11, KRTAP5-14P, IPO7, MLLT1, BCL2L2, MTND3P3, HYOU1, TSPY16P, DVL1,
UBR4, NCKAP1, ELOCP9, PI4KA, GDI1, CMTM4, PPFIA3, U2AF2, IGHD2OR15-2A, IGHD2OR15-2B, HECTD4, CHD4, USP5, CDY8P, TBC1D9B, MAPK8IP3, PAFAH1B1, GCN1, CARM1, MAPK8IP1, ATP1A1, BRSK1, TEAD1, UBA1, NUMA1,
CCDC85C, KMT2D, BTBD2, NEO1, DVL3, NEURL4, ABR, ZMIZ2, MLEC, DDR1, CANX, DLG4, PIK3R2, TRIP12, AKAP1, ADCY1, AFF4, ARHGAP21, MTND3P20, HCFC1, SLC25A23, SORT1, ARHGEF17, HS6ST1, SMG5,
CKAP5, NSD2, AGRN, IRS1, ERF, NHSL3, PKD1P1, CLSTN3, RIMS4, HERC2, LRP5, LMTK3, LAMB2, PACS2, EPB41L1, TRAF7, PPP3R1, MYO1C, LZTS2, CADM4, FAM219A, SLC7A1, PRKCSH, IGSF3, ZFAND3,
LMNB2, LRP3, WDFY3, HDGF, GBF1, DDB1, STRN4, ACIN1, UPF1, ADGRB2, ARHGAP32, FAM120A, MAP1A, IGKV2D-36, EEF1A2, MGAT4B, SGSM2, ZBTB4, AP3D1, SRCAP, NSD1, BCAR1, CTNNA1, ACAP3, HNRNPL,
PANK3, SEPTIN3, GPC1, PTK7, B4GALNT4, PPP1R26, ARHGAP23, ELOCP10, ELOCP34, NACC2, ADCY6, CLUH, LAMC1, DNAJB2, VAV2, PEX5, CAMSAP2, PTMS, RANGAP1, ECPAS, CLPTM1, HNRNPUL2, FLNB, ALMS1, PTPN23
